# UDP-alpha-D-galactose

Organism: Homo sapiens
Source: Harmonizome dataset MW Enzyme Metabolite Associations
Set type: metabolite
Association: protein-metabolite associations from low-throughput or high-throughput metabolomics studies
Measurement: association by data aggregation

Genes (12):
- UGT8 (UDP glycosyltransferase 8)
- B4GALT6 (beta-1,4-galactosyltransferase 6)
- B4GALT5 (beta-1,4-galactosyltransferase 5)
- COLGALT1 (collagen beta(1-O)galactosyltransferase 1)
- GALT (galactose-1-phosphate uridylyltransferase)
- PLOD3 (procollagen-lysine,2-oxoglutarate 5-dioxygenase 3)
- B4GALT2 (beta-1,4-galactosyltransferase 2)
- COLGALT2 (collagen beta(1-O)galactosyltransferase 2)
- LALBA (lactalbumin alpha)
- B4GALT4 (beta-1,4-galactosyltransferase 4)
- GALE (UDP-galactose-4-epimerase)
- B4GALT1 (beta-1,4-galactosyltransferase 1)

Link: https://www.kegg.jp/entry/C00052
